Organism: Homo sapiens
Source: miEAA, NPInter mature

microRNAs (127):
- hsa-miR-2115-3p
- hsa-miR-675-3p
- hsa-miR-485-3p
- hsa-miR-7-2-3p
- hsa-miR-373-3p
- hsa-miR-3163
- hsa-miR-873-5p
- hsa-miR-744-3p
- hsa-miR-188-3p
- hsa-miR-199b-3p
- hsa-miR-374b-3p
- hsa-miR-196b-3p
- hsa-miR-196a-3p
- hsa-miR-27a-3p
- hsa-miR-30a-3p
- hsa-miR-374a-3p
- hsa-miR-641
- hsa-miR-3115
- hsa-miR-3144-3p
- hsa-miR-1910-5p
- hsa-miR-3156-5p
- hsa-miR-211-5p
- hsa-miR-370-3p
- hsa-miR-4314
- hsa-miR-155-3p
- hsa-miR-889-3p
- hsa-miR-342-3p
- hsa-miR-212-3p
- hsa-miR-1277-3p
- hsa-miR-526b-3p
- hsa-miR-1972
- hsa-miR-590-3p
- hsa-miR-369-3p
- hsa-miR-556-3p
- hsa-miR-33a-3p
- hsa-miR-30c-2-3p
- hsa-miR-203a-3p
- hsa-miR-452-3p
- hsa-miR-204-5p
- hsa-miR-2110
- hsa-miR-192-3p
- hsa-miR-185-3p
- hsa-miR-4309
- hsa-miR-935
- hsa-miR-4307
- hsa-miR-183-3p
- hsa-miR-193a-3p
- hsa-miR-582-3p
- hsa-miR-936
- hsa-miR-1262
- hsa-miR-3176
- hsa-miR-186-3p
- hsa-miR-1283
- hsa-miR-634
- hsa-miR-3130-3p
- hsa-miR-140-3p
- hsa-miR-497-3p
- hsa-miR-1202
- hsa-miR-563
- hsa-miR-30e-3p
- hsa-miR-30d-3p
- hsa-miR-3192-5p
- hsa-miR-3133
- hsa-miR-4311
- hsa-miR-30c-1-3p
- hsa-miR-561-3p
- hsa-miR-199a-3p
- hsa-miR-3149
- hsa-miR-3153
- hsa-miR-16-1-3p
- hsa-miR-3187-3p
- hsa-miR-383-5p
- hsa-miR-1243
- hsa-miR-510-5p
- hsa-miR-29a-3p
- hsa-miR-148a-3p
- hsa-miR-126-3p
- hsa-miR-548l
- hsa-miR-4282
- hsa-miR-466
- hsa-miR-608
- hsa-miR-32-3p
- hsa-miR-1253
- hsa-miR-513a-3p
- hsa-miR-135a-5p
- hsa-miR-568
- hsa-miR-514a-3p
- hsa-miR-34b-3p
- hsa-miR-4272
- hsa-miR-1912-3p
- hsa-miR-215-5p
- hsa-miR-135b-3p
- hsa-miR-656-3p
- hsa-miR-1264
- hsa-miR-944
- hsa-miR-3145-3p
- hsa-miR-193b-3p
- hsa-miR-616-3p
- hsa-miR-297
- hsa-miR-4302
- hsa-miR-3198
- hsa-miR-154-3p
- hsa-miR-7-1-3p
- hsa-miR-764
- hsa-miR-548u
- hsa-miR-545-3p
- hsa-miR-148b-3p
- hsa-miR-27b-3p
- hsa-miR-802
- hsa-miR-367-3p
- hsa-miR-4251
- hsa-miR-539-5p
- hsa-miR-3139
- hsa-miR-421
- hsa-miR-630
- hsa-miR-890
- hsa-miR-606
- hsa-miR-3169
- hsa-miR-514b-3p
- hsa-miR-132-3p
- hsa-miR-182-3p
- hsa-miR-92a-2-5p
- hsa-miR-4267
- hsa-miR-1303
- hsa-miR-9-3p
- hsa-miR-409-3p
- hsa-miR-3123

microRNA set: IDS
